# Leukemia_Saito10_259genes

Organism: Homo sapiens
Source: GeneSigDB
Tissue: Leukemia
Study organism: Human
Platform: affy_U133Plus2
Source paper: PMID 20371479, TableS21

Table S2. List of LSC signature genes; genes with expression levels
significantly higher in LSCs than in HSCs and genes that were highly expressed in LSCs but showed minimal expression in HSCs

Genes (259):
AC008074.1, AC012100.1, ACTR2, ADGRE2, ADGRE5, ADRB2, AK5, AL928654.7, ALOX5, ALOX5AP, ANGPT2, ANXA2P2, ARHGAP18, ARRB1, ATL3, ATP6V1B2, ATP6V1C1, ATP6V1D, AUNIP, AURKA, AZU1, BIK, BORA, BPI, C1GALT1C1,
C3AR1, CACNB4, CALCRL, CALML4, CCDC148, CCL1, CCL4, CCL5, CCNA1, CCT5, CD180, CD1C, CD24P4, CD33, CD36, CD3D, CD86, CD9, CD93, CD96, CDC50A, CDKN2A, CEACAM6, CFD, CGAS,
CHI3L1, CLC, CLEC12A, CLEC4D, CLEC4E, CLECL1, COA7, COCH, COMMD8, COTL1, COX17, CST7, CSTA, CTSA, CTSC, CTSG, CXCL1, CXCL10, CYBB, CYP2E1, DEFA4, DENND3, DEPDC7, DHRS3, DLAT,
DLEU2, DOK2, DPH3, DSCC1, DUSP6, EDIL3, EFHD2, ENC1, ERI1, EXOSC3, F13A1, FAM107B, FBXO22, FCER1G, FCGR1A, FCGR2B, FCGR2C, FNDC3B, FOXC1, FUCA2, FYB1, GADD45B, GNPDA1, GPR160, GPR34,
GPR65, GPR84, GRPEL1, GTSF1, H2AC14, HAVCR2, HBEGF, HCAR2, HCAR3, HCK, HCST, HGF, HILPDA, HLX, HOMER3, HP, HPGD, HS3ST1, HVCN1, ICAM1, IDH1, IDH3A, IER3, IFI30, IKBIP,
IL13RA1, IL1RN, IL2RA, IL2RG, IL3RA, IL7R, INHBA, IRX3, ITGB2, JPT1, KIF2C, KYNU, LCMT2, LGALS1, LPAR6, LPXN, LRG1, LY86, MAMDC2, ME1, MGAT4A, MILR1, MIMS1, MIR21, MIR601,
MKKS, MNDA, MPO, MS4A3, MTA3, MTHFD2, MYC, MYO1B, MYO1F, NABP1, NAGA, NAIP, NCF2, NCF4, NDUFAF1, NEK6, NEXN, NIBAN1, NRG4, NRIP3, P2RY14, PAK1IP1, PARP8, PDE9A, PDGFA,
PDK1, PDLIM1, PDSS1, PGM2, PIEZO2, PIGK, PIWIL4, PLAUR, PLIN2, PMCH, PNP, PPBP, PPCDC, PPIF, PRAME, PRKAR1A, PRKCD, PRR5L, PRSS21, PTH2R, PTX3, PUS7, PXK, PYHIN1, RAB20,
RAB8A, RABIF, RASGRP3, RASSF4, REEP5, RGS18, RHEX, RNASE2, RP11-468E2.1, RP11-872D17.8, RPP40, RRM2, RXFP1, S100A11, S100A16, S100A8, S100P, S100Z, SAMHD1, SH2D1A, SKA2, SLC31A2, SLC43A3, SLC6A6, SLC7A6,
SPCS2, STX7, SUCNR1, TACSTD2, TCN1, TESC, TIGAR, TIMP1, TM4SF1, TMEM33, TMX1, TNF, TNFRSF4, TNFSF13B, TREM1, TRGC2, TRGV7, TRGV9, TRIP13, TUBB6, TXNL4B, TYROBP, UBASH3B, UGCG, UTS2,
VNN1, VSTM1, WDR4, WSB2, WT1, WT1-AS, XXBAC-BPG246D15.9, ZNF253, ZWINT
